Transcription factor: MEIS1 (Meis homeobox 1)
Species: Homo sapiens
Database: ChEA3, Enrichr query co-occurrence library
Content: the 300 genes that most often appear with the factor in gene lists submitted for enrichment analysis

Co-occurring genes (297):
MEIS2, PBX1, MEF2C, NFIB, NR2F2, EGR1, NCOA3, NFIA, PXDN, DLEC1, ID2, TCF7L2, LRIG1, PDGFRA, ZEB2, TPM1, MECOM, JUN, DDR2, SERPINB8, SOX9, EBF1, FOS, SOX4, VCAN,
TIMP3, BHLHE40, IGFBP5, ZFHX3, KLF4, THBS1, AURKB, FOXP1, LEF1, PCDH7, TXNIP, SPARC, WNT5A, ETS1, BCL11A, NR2F1, HHAT, GATA3, VIM, EFNB2, CDK6, ID3, TNS1, EPHA4, PTP4A3,
CALD1, PBX3, LTBP1, SFRP1, ANGPT1, NFIX, TGFBI, COL1A1, SLIT2, CCND1, SGK1, TRPS1, MYLK, RUNX1, NRP1, PRICKLE1, EPAS1, MAFB, LPAR1, RARB, TNC, FGFR2, FLRT2, ACTA2, DUSP6,
FN1, NR4A2, JAG1, PLPP3, CXCR4, ARID5B, PALLD, RBMS3, PIK3R1, PXMP2, COL4A1, HOOK2, IGFBP3, ANXA1, GSN, MARCKS, CLU, FGFR1, MAF, TGFBR3, DPYSL2, CYP1B1, CXCL12, CITED2, TGFB2,
RGS2, GAS1, CADM1, NUAK1, CDH11, SEMA6A, COL3A1, GJA1, DACH1, CAV1, OSER1, RUNX1T1, CCND2, FOXC1, DAB2, SMIM29, COL5A2, NCAM1, GATD3, CDH2, IGF1R, GUCY1A1, RORA, ZEB1, DPYSL3,
CCN1, AHNAK, LIFR, CDKN1A, GLI3, SOX6, SULF1, MYC, ZBTB16, BTG2, PRKCSH, KIT, FZD7, ADGRL2, ROBO1, HOXA5, COL4A2, NELL2, SERPINE2, TBX3, NAV2, ATF3, TNS3, HEY1, RHOB,
IGFBP7, CA2, SULF2, IRS1, PTN, FLRT3, MYH10, MRTFA, SEMA3C, PAX6, BCL6, CAVIN2, AKAP12, ETV1, KLF6, SATB1, MN1, AUTS2, COL1A2, MITF, LIMCH1, RHOBTB3, TSC22D1, ITM2C, CXCL10,
GATA2, ZMIZ1, ZBTB20, GNG11, SMAD3, ZFHX4, PRDM1, HOXB2, ADAMTS1, ALDH1A1, DHRS3, CEMIP2, CCN2, EGFR, NRIP1, ID1, TINAGL1, CD9, CDKN1C, DDIT4, SETBP1, PDGFC, ZFP36L1, LGALS1, NEDD9,
PRRX1, HMGA2, NPRL3, ZFP36L2, ARL4C, FBN1, PLK2, TFPI, SOX2, FOXO3, COL5A1, EFNA5, ATP1B1, EMP1, EFEMP1, PLAGL1, CELF2, VEGFA, TENT5A, FRMD6, PLPPR3, FOXP2, PTPRD, BNC2, ID4,
PDE4D, ACKR3, EDNRB, ENC1, PDZRN3, NDRG1, COLEC11, IRS2, RUNX2, KLF9, ABLIM1, CREB5, DCN, SOX11, EBF3, PHLDA1, ALCAM, CADPS2, SNAI2, NR3C1, SEMA5A, GATA6, APP, SOCS2, NTRK2,
PCDH9, CHD6, CAVIN1, JARID2, RND3, HOOK1, TLE4, KLF5, FLI1, PCDHB16, FHL2, MGLL, PRSS23, MMP2, TSHZ3, CD44, ATP2B4, LHFPL6, CFH, FOSL2, PLOD2, IGF1, ISL1, CTDSP2, ZFPM2,
SPRY2, CRIM1, PDE4B, DUSP12, SVIL, FOXO1, EGLN3, EFNA2, FLNB, PRNP, PIGU, MSRB3, SSBP2, GPC6, LPP, SVEP1, SORBS2, SELENOP, NREP, TGFBR2, ARID4A, TSC22D3
